Organism: Homo sapiens
Source: Rat Genome Database Pathway Ontology annotations
Evidence codes: EXP inferred from experiment

Genes annotated directly: EXP from SMPDB (34):
AQP1, AQP2, AQP3, ATP1A1, ATP1A2, ATP1A3, ATP1A4, ATP1B1, ATP1B2, ATP1B3, ATP1B4, CLCNKA, FXYD2, NR3C2, SCNN1A, SCNN1B, SCNN1D, SCNN1G, SLC12A1, SLC12A3, SLC12A6, SLC14A2, SLC1A1, SLC22A2, SLC22A6,
SLC38A4, SLC3A1, SLC3A2, SLC6A20, SLC7A5, SLC7A6, SLC7A7, SLC7A8, SLC7A9

Pathway: eplerenone pharmacodynamics pathway
The pathway of eplerenone-target interaction and of the biochemical or physiological responses to drug. Eplerenone is an antagonist of the mineralocorticoid receptor and indicated for the reduction of cardiovascular death risk in people with heart failure.  Genetic variations can cause differences in the response of the organism to the drug.
Identifier: PW:0002273
Parent terms: is a eplerenone drug pathway
